Organism: Homo sapiens
Source: Harmonizome dataset TargetScan Predicted Conserved microRNA Targets
Set type: microRNA
Association: target gene-microRNA associations predicted using conserved miRNA seed sequences
Measurement: association by computational motif search

Genes (874):
MED12L RIN2 DNAJC2 ARPP21 THAP1 PCDH18 IGIP PLEKHG1 ZC2HC1A SNTB2 CEP55 AXIN2 ZFX RAP1A MYO1E MXRA5 ATP5MC2 VANGL1 FBXL3 PURA TNFSF11 SLC12A2 MSX1 TRDMT1 SMAD9
GABPB1 SLC45A3 CCDC85A MYEF2 ALDH1A3 C19orf73 KIF3A ITPR1 SAP30L CDS2 ACBD3 GPR183 TMEM165 NRP2 GDF10 XYLT1 USP6NL BMPR1B RHBDL2 TET2 CGGBP1 PNRC1 PTPN9 PTHLH ST18
PGGT1B ZCCHC2 CDV3 KITLG MRTFB NPTX1 CCDC186 GBE1 FMN2 FBXO32 HYCC2 FAM76B SEC24A NACC2 SALL1 PLA2G4A PEDS1-UBE2V1 PKNOX1 UBE2V1 PAFAH1B1 VKORC1L1 PANK1 RGL1 SPOPL NUDCD1
PFDN6 CCNT2 SOCS7 BCLAF3 ZC3H12C EXOC1 GNB4 FAT4 UBE2D1 ETS1 WASHC4 TRIO DMD CXCL12 KPNA2 AP1S3 NYAP2 FST USP42 UBE2D2 ZNF181 TNS3 TFAP4 TTN PIM1
MINAR1 PPP3R1 STARD8 ZNF207 FBN2 FNDC3A DYRK2 UCK2 KLF9 SRSF10 DAZAP2 CNTN3 GOLGA7 ARID5B IDH2 FGD6 STIL MED14 RGMA SELENOT CBX4 BNC2 PMM2 ADAMTS5 JPH1
ZNF367 TRIB1 DCTN2 SPIRE1 PPP1R16B SLCO3A1 BTAF1 BRPF1 GLCCI1 CCNE2 GATA3 IQSEC1 ARHGAP26 CYP24A1 ZHX1 PABPC1L2B ADAMTS17 KCNMB2 HOXA7 SCN1A KIAA1217 GABRA1 SON SSX2IP MAP7D1
SLC25A36 FBN1 DST INSYN2A DNAJC6 STRN RARB TCFL5 FN1 TMTC3 AHDC1 NIBAN1 KL CLIC2 LIMCH1 CSRNP2 MEIS2 BCL6 EIF4G2 SMPD3 SLC20A2 DGCR2 SORCS3 SUCLA2 FAM222B
SLC4A10 QKI PODXL SINHCAF C12orf76 IMPACT SLITRK2 GRIK2 ADAMTS3 BICRAL CAMKK2 EPHA5 MCF2L ROCK1 ABCA1 FUBP3 TIGAR LHX1 APPBP2 WEE1 CNOT1 CEP135 MARCHF3 CAMTA2 TBX1
BEX3 YWHAG RORA ID4 ABI2 KMT2E ZC3H6 LUZP6 MTPN BBC3 CYP27C1 TRAPPC8 CBLL1 RBM12 CDH11 ZC3H12A GNPTAB MAPK6 PLAT PTGFRN HNRNPF AFF4 SLC25A15 UBR3 USP6
GLDC MAML3 ALS2 MEF2A RO60 LBR NLN GABPA ITSN2 NR3C1 TEK BET1 PAG1 PRICKLE1 PRKD3 NETO2 TOP2A CILK1 LCOR CALB1 TTYH2 SFRP1 ZNF800 CEP170 DDX18
MYH10 MED13 CCNG2 BAZ2B UBE2G1 GMEB2 PTPRJ SCN2A GRM5 RNF125 USP54 PRRX1 HSPE1-MOB4 FMR1 GABBR2 OLA1 ZNF532 MOB4 DOK4 VPS4B KHDRBS3 ZBTB18 KCNC4 PRDM16 LSM14A
FBXW11 RAB2A SRC KPNA1 ZDHHC21 ARID1A BEND3 MEIS1 ANO1 SH3GLB1 HSF2 ANKRD12 PTEN ARL4C BICRA EPN2 WNT2 FAM193B RAPGEF2 IGF2R ARID2 RPGRIP1L ELF5 FGF7 RRAGD
STAG1 PLD5 CBFA2T2 BRPF3 NSD1 BHLHE41 HOXA10 TGIF2 PROK2 ATXN1L NLK BECN1 SS18 BTBD3 PHTF2 MAP3K8 SLITRK4 LHX2 SENP7 DCUN1D4 ATAD2B CDH5 ANK2 EDA DAZ4
MTSS2 ZFP36L2 KAT6A SLC30A7 QSER1 STAT6 NID2 PDE4A MTOR PHF3 DAZ3 DAZ2 MAP3K4 PUM1 DAZ1 LMTK2 ZNF746 CCNK NPNT CHTOP TSPAN12 SUMO3 MAGI2 PLAG1 C11orf58
EZH2 MGRN1 ATP1B1 FKBP7 SLC7A11 PABPN1 RBL2 DACT3 BCL2L2-PABPN1 RHPN2 MEGF9 CELF2 MTMR12 ZNF654 TES FZD4 SULT4A1 ANKRD11 SEL1L JAKMIP3 KCNH7 SMAD5 C5orf24 CACHD1 TENM1
POU3F1 NEK7 SH2B3 SIN3A TMBIM6 PPARGC1B MBNL1 TMEM196 ZNF217 FAXC NOL4 SHISA6 SELENOI RAP2C TJP1 FLRT3 ATP1B2 BACH2 INO80D AFDN PALM2AKAP2 DENND2B KIF1B ZNF777 POU2F1
COL10A1 IKZF4 GRAMD4 NEURL1B PIK3C2A PRKCE HDGFL3 MORN4 DIDO1 ARFGEF1 MYBL1 PDE3B CNN3 TMCC1 ABTB2 DPYSL5 ZNF148 ELAVL2 BZW1 GSPT1 AEBP2 BEGAIN SMARCA5 DOK6 NEXMIF
CCDC88A ANKS1A LRRC58 WSB1 PHLDA1 REV1 NUDT11 ADRB1 PAPPA GSK3B SRGAP1 DOCK3 PPP2R5E HTRA3 USP47 LSM14B SNRNP48 NCOA7 MFSD6 H2AZ2 DNAAF9 STARD13 LYSMD3 MRPS14 RUNX1
TANC1 TBX18 NOG CYTH3 GET4 C6orf62 GLG1 SCAMP1 SLC19A2 EFNB3 TGFA TRIM9 SLC25A3 PBX3 HAPLN1 FGA EMP1 PPP1CC KDM6A ANKRD50 RYR3 PPFIA1 HNRNPU GAB1 PBRM1
FOXG1 NR2F2 FAM199X CDC14B ZNF362 CPEB3 PURG FOXO1 DDHD1 ZSCAN31 AMMECR1 UGGT1 TMF1 GCLC CRISPLD1 RAB1A RBM15B C8orf44-SGK3 OTUD3 SGK3 FRS2 ZFHX4 RBBP6 STAC IPO8
MMGT1 ZSWIM6 AFAP1 ATXN1 ITGB8 RNF139 MAP3K13 MBTPS2 NACC1 APLP2 RANBP9 SLC39A10 NOVA1 MRGBP HEG1 MAK APP TSHZ3 UBE2D3 ZNF507 DCAF7 KIAA0232 PDE7B SIX4 MYCN
ATP6V1A CUL3 TGIF1 TULP4 MTCL1 STAMBP BICD2 ECE1 UBE2A EMSY KLF12 GSPT2 ZNRF3 IGFBP5 DUSP1 ZBED4 ST6GALNAC3 SASH1 PANK3 KIF11 PTCH1 DCBLD2 MAFK SIK2 BEAN1
VEZT KATNBL1 LMO3 MITF UHRF1 MGAT4A SWAP70 ATP8A1 CNEP1R1 TMEM167B IFFO2 SYPL1 PPFIA4 PPARA ZC3H11A FAT3 CAV3 ACSL4 AGFG1 MTX3 ZFHX3 ACVR2B KBTBD8 TNRC6B ZBTB5
MARCHF7 YLPM1 RAPGEF5 ANKRD17 LIFR KCTD10 TAL1 ERBB4 PLPPR5 GJA1 PIEZO1 GALNT7 ARHGEF3 BCL9L CACNB2 RSPO2 SMARCA4 KBTBD2 PRKAA1 CUL4B GMFB NANOS1 GNG12 ZFAND3 PITPNB
STRN3 KLF3 PTBP3 SOBP FLRT2 EIF5 MYT1 PPP2R2A RAB11FIP4 SNN UBN2 CPEB2 ZCCHC14 GPR85 LRP2 CREBRF GDE1 PHACTR2 SLC4A4 ADAMTS15 FOXP1 TDG SEMA6A BCL2L11 PROSER1
TOP1 TCF4 EMP2 TP53INP1 ZEB1 SOCS2 SMIM21 AJAP1 RBM47 MON2 ETV1 ATP2C1 CDC42EP3 PTGS2 TSPAN3 DYRK1A TSPAN5 RASGRF1 UNC45A CPEB1 KAT6B SAMD12 LRCH2 ZNF618 ELOC
WDFY3 HMGN2 SOX1 RXRB E2F3 SYNGAP1 PRR11 NR1D2 ADGRL2 TENM3 SMAD4 ATP2B2 DMXL2 PAX3 ZEB2 PCDH10 CEP350 THBS1 PAX8 PRRC2C ATP2B1 EPB41 NDFIP1 SLC1A1 SGMS2
RASD2 ZMYM2 SYT11 DUSP5 PJA2 RALGPS1 TAB3 TGFBR2 SLC23A2 UHMK1 ROBO2 NDRG4 CASK RBM25 CTBP2 PLXNC1 KDM7A AHCY RALBP1 PIP5K1C MARCKS HELZ COL4A1 KCNA1 RNF38
RALGPS2 CALCRL NET1 ARID4B DIP2B PKIA KAT7 TP53INP2 TM9SF3 C19orf81 ELN CUL5 PPTC7 PDCL SPRY3 FOXF1 COL5A2 DENND5B SYNCRIP BCL11A SEC62 PTP4A1 DLG5 RGS16 ITGA3
SMARCC1 FAM222A HNRNPC TBC1D14 ENAH KPNA3 FOSB BLOC1S5 ADAMTSL3 SESTD1 TFRC PGRMC2 EFNB2 STAM TOX TNRC18 MMP15 NRK CEBPA SYT14 COPS2 EBF1 USP38 BRSK2 TAOK1
NCS1 EDC3 ATRX ASH1L FLI1 EPHA7 EDAR NFIB ADAM12 USF3 ELL2 SOX6 XRRA1 RAP2B KDM6B SPATA2 FOXN4 RNF44 ONECUT2 CMIP NAV3 MTMR2 VPS37B AGRN ZBTB34
MET CCDC68 IRS1 WWTR1 KCMF1 PDCD4 PAPOLG BRWD3 TSHZ2 ANK3 ANKRD52 USP9X DLC1 RAB14 GNAI3 GALNT1 EFCAB14 PUM2 TIMP3 SOX11 SHANK2 TET3 SRF RREB1 FBXW7
PDE4D PURB ZNF704 ANTXR2 JDP2 KATNIP GRM1 SP4 YTHDF3 ZNF24 BACH1 DSTYK CREBZF ZBTB21 LDLRAD4 TENT4B ELFN2 GRSF1 MBNL3 TENT5A BCL11B CNOT6L STXBP5L DRP2 ACVR1C
SOCS6 ESRRG ZBTB38 EFNA5 MSI1 KCTD12 LSAMP SPRED1 ZMAT3 HIPK2 KCNN3 DICER1 WNK3 USP46 SOS1 DIXDC1 MEF2D BBX NUFIP2 CRTC1 TNRC6A CREB1 ANKRD28 LARP4B RC3H1
CDC73 C2CD2 NFIA SLC6A17 MDM4 CAMK2D USP31 MAP3K2 TANC2 LRATD1 TBL1XR1 LARP1 GABRB2 KIAA1549L MLEC TMED5 PSKH1 CUX1 SH3PXD2A RAB11FIP1 KPNA6 SYNRG ARHGAP5 ADCY1

Set: hsa-miR-144
Link: http://www.targetscan.org/cgi-bin/targetscan/vert_70/targetscan.cgi?mirg=hsa-miR-144
